Keratinocyte Apoptosis(24184144)
Homo sapiens, miEAA, TAM Function precursor

microRNAs (2):
hsa-mir-184, hsa-mir-18a
